Organism: Homo sapiens
Source: Enrichr library Rummagene signatures
Set type: gene sets mined from supplementary tables of open-access papers
Resource: https://rummagene.com/

Labelled down (22):
BNIP3, BST1, CD24, CHIA, EGLN3, ERO1A, F10, F7, FLRT2, HILPDA, HSPA1A, HSPA1B, PKDCC, PROCR, RGCC, RPGRIP1, RRAS2, SH2B2, SLC2A1, THBS1, TMEM267, UCHL1

Gene list: PMC9241676-spectrum.02595-21-s006.xls-COATES MACROPHAGE M1 VS M2 DN-Table S7 List Of Core Enrichment Genes
Study: PMC9241676
